Organism: Mus musculus
Source: Mouse Genome Informatics, Mammalian Phenotype annotations of single-gene genotypes
Further genes annotated only to more specific terms: 1160

Genes whose perturbation gives this phenotype (22):
- Arhgap31 (Rho GTPase activating protein 31): Arhgap31<tm1.2Itl>/Arhgap31<tm1.2Itl> PMID:27270835
- Camsap1 (calmodulin regulated spectrin-associated protein 1): Camsap1<tm1Wem>/Camsap1<tm1Wem> PMID:32839317
- Chmp1a (charged multivesicular body protein 1A): Chmp1a<Gt(XC472)Byg>/Chmp1a<Gt(XC472)Byg> PMID:30044992
- Cpeb4 (cytoplasmic polyadenylation element binding protein 4): Cpeb4<tm1a(EUCOMM)Wtsi>/Cpeb4<tm1a(EUCOMM)Wtsi> PMID:25220394
- Cul4b (cullin 4B): Cul4b<tm1.1Yxg>/Cul4b<+> PMID:22606329
- Dazap1 (DAZ associated protein 1): Dazap1<tm1Pyen>/Dazap1<tm1Pyen> PMID:18669443; Dazap1<tm1.2Pyen>/Dazap1<tm1.2Pyen> PMID:18669443
- Epcam (epithelial cell adhesion molecule): Epcam<tm1Hmd>/Epcam<tm1Hmd> PMID:22819673; Epcam<tm1.2Hmd>/Epcam<tm1.2Hmd> PMID:22819673
- Ercc6l (excision repair cross-complementing rodent repair deficiency complementation group 6 like): Ercc6l<tm1.2Ajlc>/Ercc6l<+> PMID:30232008
- Kmt2b (lysine (K)-specific methyltransferase 2B): Kmt2b<Gena263>/Kmt2b<Gena263> PMID:23826075
- Kmt2e (lysine (K)-specific methyltransferase 2E): Kmt2e<tm1Apa>/Kmt2e<tm1Apa> PMID:18854576
- Loxl2 (lysyl oxidase-like 2): Loxl2<tm1.2Acan>/Loxl2<tm1.2Acan> PMID:25759215
- Mad2l2 (MAD2 mitotic arrest deficient-like 2): Mad2l2<tm1Ymu>/Mad2l2<tm1Ymu> PMID:23463509; Mad2l2<tm1.1Mpz>/Mad2l2<tm1.1Mpz> PMID:24009519
- Mir1a-1 (microRNA 1a-1): Mir1a-1<tm1Dsr>/Mir1a-1<tm1Dsr> PMID:24252873
- Mir1a-2 (microRNA 1a-2): Mir1a-2<tm1Dsr>/Mir1a-2<tm1Dsr> PMID:17397913
- Myo10 (myosin X): Myo10<m1J>/Myo10<m1J> PMID:29229982; Myo10<tm1a(KOMP)Wtsi>/Myo10<tm1a(KOMP)Wtsi> PMID:29229982; Myo10<tm1d(KOMP)Wtsi>/Myo10<tm1d(KOMP)Wtsi> PMID:29229982
- Nubp2 (nucleotide binding protein 2): Nubp2<dor>/Nubp2<dor> PMID:31733190
- Pex1 (peroxisomal biogenesis factor 1): Pex1<tm1.1Hrw>/Pex1<tm1.1Hrw> PMID:31207289
- Rit1 (Ras-like without CAAX 1): Rit1<tm1.1Tumg>/Rit1<+> PMID:30898653
- Sox7 (SRY (sex determining region Y)-box 7): Sox7<tm1.1Dsco>/Sox7<+> PMID:37000005
- Thbd (thrombomodulin): Thbd<tm1(THBD)Sltz>/Thbd<tm1(THBD)Sltz> PMID:21885846; Thbd<tm1.1(THBD)Sltz>/Thbd<tm1.1(THBD)Sltz> PMID:21885846
- Wnt4 (WNT family member 4): Wnt4<tm2(EGFP/cre/ERT2)Amc>/Wnt4<+> PMID:37000005
- Zcchc8 (zinc finger, CCHC domain containing 8): Zcchc8<em1Sgao>/Zcchc8<em1Sgao> PMID:31747613

Phenotype: lethality during fetal growth through weaning, incomplete penetrance
the appearance of lower than Mendelian ratios of organisms of a given genotype due to death of some, but not all of the organisms between the completion of organogenesis and weaning age (Mus: E14 to approximately 3 weeks of age)
Identifier: MP:0011112
Synonyms: lethality during foetal growth through weaning, incomplete penetrance; partial lethality during fetal growth through weaning; partial lethality during foetal growth through weaning
Parent terms: is a lethality during fetal growth through weaning; is a preweaning lethality, incomplete penetrance
Child terms with annotated genes: postnatal lethality, incomplete penetrance (700); perinatal lethality, incomplete penetrance (531); lethality throughout fetal growth and development, incomplete penetrance (211)
